[3H]ETB-TBOA
Homo sapiens, Probes & Drugs

Targets (4):
- SLC1A1 (solute carrier family 1 member 1): binding agent; biochemical pActivity 6.5
- SLC1A2 (solute carrier family 1 member 2): binding agent; biochemical pActivity 7.8
- SLC1A6 (solute carrier family 1 member 6): binding agent; biochemical pActivity 7.9
- SLC1A3 (solute carrier family 1 member 3): binding agent; biochemical pActivity 7.8
